negative regulation of T cell apoptotic process
Bos taurus, Gene Ontology annotations

Any process that stops, prevents, or reduces the frequency, rate or extent of T cell death by apoptotic process.

Identifier: GO:0070233
Synonyms: down regulation of T cell apoptosis; down-regulation of T cell apoptosis; downregulation of T cell apoptosis; negative regulation of programmed cell death of T cells by apoptosis; negative regulation of T lymphocyte apoptosis; negative regulation of T-cell apoptosis
Parent terms: is a negative regulation of lymphocyte apoptotic process; is a regulation of T cell apoptotic process
Regulates: negatively regulates T cell apoptotic process
Child terms with annotated genes: negative regulation of activation-induced cell death of T cells (1); negative regulation of thymocyte apoptotic process (2); negative regulation of activated CD8-positive, alpha-beta T cell apoptotic process (2)
Aspect: biological process
Evidence codes: IEA electronic annotation

Genes annotated directly (2):
- CCL5 (C-C motif chemokine ligand 5): involved in, IEA
- PIP (prolactin induced protein): involved in, IEA

Further genes annotated to more specific terms (5):
- ARG2 (arginase 2)
- BMP4 (bone morphogenetic protein 4)
- FADD (Fas associated via death domain)
- PTCRA (pre T cell antigen receptor alpha)
- ST3GAL1 (ST3 beta-galactoside alpha-2,3-sialyltransferase 1)
